Organism: Mus musculus
Source: TransmiR v3, ChIP-seq

Level 1: binding at a predicted promoter (2):
- mmu-mir-6236
- mmu-mir-101c

Transcription factor: Zscan5b (zinc finger and SCAN domain containing 5B)
